# PMC1087506__F8

Organism: Homo sapiens
Source: Harmonizome dataset PFOCR Pathway Figure Associations 2023
Set type: pathway

IRAK1 functions in the TLR and IL-1B pathway upstream of convergence with the TNFA pathway (Pathway Figure Optical Character Recognition, )

Genes (7):
TRADD, TRAF2, FOS, IRAK4, JUN, MYD88, TRAF6

Study: PMC1087506
Link: https://pfocr.wikipathways.org/figures/PMC1087506__F8.html
